Disease: Contrast-Induced Nephropathy
Species: Homo sapiens
Database: Rat Genome Database disease ontology annotations
Description: Impairment of renal function within 48-72 hours of intravenous contrast administration.
Identifier: DOID:9005666
Synonyms: CIN; contrast nephropathy
Parent terms: is a acute kidney failure
Evidence codes: IDA direct assay; IEP expression pattern; ISO sequence orthology

Genes annotated directly (16):
- NPPB (natriuretic peptide B): IDA PMID:20438292
- CRP (C-reactive protein): IDA PMID:23102387
- DDIT3 (DNA damage inducible transcript 3): treatment, ISO PMID:27781957
- LCN2 (lipocalin 2): ISO PMID:23085980; ISO PMID:23335628
- MAPK8 (mitogen-activated protein kinase 8): treatment, ISO PMID:27781957
- HAVCR1 (hepatitis A virus cellular receptor 1): ISO PMID:23335628
- MPO (myeloperoxidase): ISO PMID:20722568
- MIR30E (microRNA 30e): IEP PMID:27528406; ISO PMID:27528406
- NPPA (natriuretic peptide A): IDA PMID:19298916
- IL1B (interleukin 1 beta): ISO PMID:22094062
- MIR188 (microRNA 188): IEP PMID:27528406; ISO PMID:27528406
- MIR30A (microRNA 30a): IEP PMID:27528406; ISO PMID:27528406
- ECE1 (endothelin converting enzyme 1): ISO PMID:18385664
- HSPA5 (heat shock protein family A (Hsp70) member 5): treatment, ISO PMID:27781957
- CASP12 (caspase 12 (gene/pseudogene)): treatment, ISO PMID:27781957
- CASP3 (caspase 3): treatment, ISO PMID:27781957
